# tolerance induction in gut-associated lymphoid tissue

Organism: Canis lupus familiaris
Source: Gene Ontology annotations
Aspect: biological process
Evidence codes: IEA electronic annotation

Tolerance induction taking place in the gut-associated lymphoid tissue (GALT).

Genes annotated directly (1):
- ZBTB46 (zinc finger and BTB domain containing 46): involved in, IEA

Identifier: GO:0002394
Synonyms: tolerance induction in GALT
Parent terms: is a immune response in gut-associated lymphoid tissue; is a tolerance induction in mucosal-associated lymphoid tissue
